ZNF331 (zinc finger protein 331)
Homo sapiens, ChEA3 tissue library, retina

Content: genes co-expressed with the factor in samples of this tissue

Co-expressed genes (300):
ZNF875, AC025335.1, ZNF791, EZH1, ZNF470, HERC3, NIM1K, PPP2R2B, PDE8B, ARHGEF9, KCNB1, SPATA6, SLC2A3, TTC3P1, ZNF568, SYNJ1, AKNA, ZC3H6, JMJD6, BICDL1, PDE4DIP, GPR155, PPIP5K1, HK2, MTUS1,
GNB5, PLA2G4C, ZNF540, PDZPH1P, ERN1, GOLGA1, ZNF844, BCO2, CYB5D1, RORA, TLCD2, C22orf39, DEPP1, NDNF, COL5A3, PLEKHM3, RASGRP1, STK35, GABARAPL1, AAK1, FRMPD2B, MEF2C, PODXL, TRMT9B, CDKL5,
ZNF549, PAIP2B, TNR, FRMPD2, ARHGAP26, RHPN2, GABRG3, ELMOD1, DRC3, PRCD, LRRC4C, ZNF808, HLF, CBX7, RPGRIP1, FRMPD1, GPATCH11, SCGB1C2, NAPB, FAAH2, TMED8, CTD-2245F17.3, ZNF432, PHC3, CDS1,
NDRG2, TDH, CDH22, OXR1, CASZ1, PEX11A, PIGH, PCSK2, LHFPL3, FRMD3, MXD1, DOC2B, GPRASP1, ZNF483, LYST, FRY, LRIT2, ZNF880, NTRK2, DNHD1, SLC12A5, RAB3IP, MXI1, HIPK1, CEP112,
CCDC146, RP5-1187M17.10, ARNT, FAM234B, LONRF2, EML6, MAPK4, UBE2QL1, PKP1, GUCY2D, AVL9, MCUR1, CNGB1, SCAND2P, GRK1, AP3B2, ADCY1, FEM1C, NEURL1, TNRC6B, PIP5K1B, MEGF11, PLXDC1, PPARGC1B, CACNA2D4,
DNM3, CACNA1F, HYDIN, WSCD2, CAMK1D, CNTNAP2, SLC7A14, RSPH1, IGSF1, GAD1, ABCA4, PROM1, RNF170, BBS5, PLCD4, HOOK1, PRPH2, PER1, MAPDA, SYNPR, DLGAP2, DOK6, NCOA1, SNAP25, COBLL1,
RP11-726G1.1, GPR179, DSCAML1, ALDH2, GRIA3, ZFP14, RPS6KA6, AFF2, TRAPPC2, MAP7, WDR17, TULP1, PCDH15, SEC14L3, ENO2, TTBK2, STX3, BCLAF3, SYNE3, MCF2L2, PKD2L1, SORL1, CRX, DNAJC6, WDR7,
HPCAL4, CACNB2, ZNF264, EIF4E1B, RP1L1, ZNF780B, BHLHE41, JPH3, NAPG, CADM2, CLIC5, ELOVL4, CDS2, GLB1L2, GABRB3, SEMA3E, CYTH1, SLC6A6, SLC24A4, GRAMD1B, DYRK1A, PPM1E, JAKMIP1, RAB39B, PHLPP2,
FLT1, ENDOV, DRC9, KCND3, CHURC1, G6PC2, SLC12A6, CASQ1, KCTD7, RP11-379K17.2, MAK, GRK7, PPP1R16B, LMLN, PDE6B, FAM161B, SELENOK, LSM14A, DPF3, PDE6C, PGBD5, MTMR7, SLC2A11, SNX10, ZNF701,
WDR31, TMEM132C, DGKE, CREBRF, PDCD4, CDKL2, GPR137B, CEP120, ZNF569, LRRC57, MATN1, BSPRY, LRRC37BP1, GAREM1, KRT222, DNAJC27, YPEL2, SCAMP5, TSPYL2, CLDN5, DNAH9, TUB, LRRC39, ICA1L, A2M,
RGS9, ARSG, PDZD2, CNNM4, RP11-157G21.2, CLCN4, ANO2, NSF, MON1B, SIPA1L2, DCST2, ZNF652, DCLK3, ROM1, ANKH, UNC13B, TPD52, PPM1K, PDE6A, RGPD6, CDH12, USP2, GUCA1C, MADD, HLA-DPB1,
SEPTIN4, FMN1, MID2, MNDA, RASSF2, BCL2L2, EGF, FAM76A, GAD2, C2CD2L, GDF10, AMPH, IQGAP2, SYT9, ARID3B, SYP, NGRN, LRIT3, CAMTA1, OVCH2, RYR2, TERF2IP, SYNGR1, ZNF136, SLC8A3
